Organism: Homo sapiens
Source: Harmonizome dataset Sanger Dependency Map Cancer Cell Line Proteomics
Set type: cell line
Association: gene-cell line associations by differential expression of genes across cell lines
Measurement: protein expression by mass spectrometry

Higher abundance (99):
SURF1 TOR1A ABHD12 SYNM MAGED1 ERP44 GNG10 SEC61B TMEM200A AKAP13 PNPLA6 FAF2 PIR PTDSS2 TATDN1 EPPK1 PLXNA1 GNB1 RNF185 SCAMP2 QSOX2 DPM3 NUF2 AGTRAP MFGE8
CCDC6 PPFIA1 CAPN7 ZMYND8 ACOT8 DNAJC11 MOGS COLGALT2 PEX14 LMNB2 LMAN2 CSNK2A2 FAM120A HECTD1 ATAD3B STAU1 MTCH2 AP2S1 BCL2L13 ATAD3A ADO PPME1 TIMM44 FAM91A1 COLGALT1
ELAVL1 SNRPA1 L1RE1 ARID5B CYB5R3 TMED1 CDK1 PTPN1 PDCD6 ATAD2 HSPA2 SLC12A4 DNAJB2 PLOD1 GPC1 NUDT19 ADPGK TMEM65 LAS1L H2AC3P AP2M1 LANCL2 ACP2 DNM3 LRRC8E
NRBF2 WAPL CAMSAP2 DDX39B NCBP1 TOR1B TOR2A CC2D1B ADNP PPP4R2 IDH3G TRABD EGFR ACAD9 LMAN2L ARFGAP1 FXR1 AGRN NCOA5 RAE1 ALG2 AP2A2 GNA11 SEC61G

Lower abundance (98):
- GOLPH3L (golgi phosphoprotein 3 like)
- MSRB3 (methionine sulfoxide reductase B3)
- LIG1 (DNA ligase 1)
- RNY3P2 (RNY3 pseudogene 2)
- UTP23 (UTP23 small subunit processome component)
- MAEA (macrophage erythroblast attacher, E3 ubiquitin ligase)
- C11orf52 (chromosome 11 open reading frame 52)
- PHC2 (polyhomeotic homolog 2)
- SHPK (sedoheptulokinase)
- GIT1 (GIT ArfGAP 1)
- MARK3 (microtubule affinity regulating kinase 3)
- GTF2A1 (general transcription factor IIA subunit 1)
- RBFA (ribosome binding factor A)
- EIF1AD (eukaryotic translation initiation factor 1A domain containing)
- SCAP (SREBF chaperone)
- PGM2 (phosphoglucomutase 2)
- RAB9A (RAB9A, member RAS oncogene family)
- TTC9C (tetratricopeptide repeat domain 9C)
- ABRACL (ABRA C-terminal like)
- PPP1R14B (protein phosphatase 1 regulatory inhibitor subunit 14B)
- CAMK2D (calcium/calmodulin dependent protein kinase II delta)
- PIK3R4 (phosphoinositide-3-kinase regulatory subunit 4)
- CRTC2 (CREB regulated transcription coactivator 2)
- NFIB (nuclear factor I B)
- TMEM120A (transmembrane protein 120A)
- GNPDA1 (glucosamine-6-phosphate deaminase 1)
- DACT3 (dishevelled binding antagonist of beta catenin 3)
- EPM2AIP1 (EPM2A interacting protein 1)
- MYO19 (myosin XIX)
- CDK6 (cyclin dependent kinase 6)
- PPP1R2 (protein phosphatase 1 regulatory inhibitor subunit 2)
- ID1 (inhibitor of DNA binding 1)
- ATP7A (ATPase copper transporting alpha)
- IFI30 (IFI30 lysosomal thiol reductase)
- OCIAD1 (OCIA domain containing 1)
- GABPA (GA binding protein transcription factor subunit alpha)
- HSP90AB4P (heat shock protein 90 alpha family class B member 4, pseudogene)
- RAD18 (RAD18 E3 ubiquitin protein ligase)
- USP36 (ubiquitin specific peptidase 36)
- COA7 (cytochrome c oxidase assembly factor 7)
- BRCC3 (BRCA1/BRCA2-containing complex subunit 3)
- GPATCH4 (G-patch domain containing 4 (gene/pseudogene))
- RANGRF (RAN guanine nucleotide release factor)
- MED17 (mediator complex subunit 17)
- C17orf75 (chromosome 17 open reading frame 75)
- ZWILCH (zwilch kinetochore protein)
- TBC1D20 (TBC1 domain family member 20)
- AGPAT5 (1-acylglycerol-3-phosphate O-acyltransferase 5)
- KIF1B (kinesin family member 1B)
- ARID1B (AT-rich interaction domain 1B)
- DCAKD (dephospho-CoA kinase domain containing)
- PCSK6 (proprotein convertase subtilisin/kexin type 6)
- TIMM8B (translocase of inner mitochondrial membrane 8 homolog B)
- UNC93B1 (unc-93B1 regulator of TLR signaling)
- LOC100128898 (latexin pseudogene)
- ZNF740 (zinc finger protein 740)
- HDDC2 (HD domain containing 2)
- TBC1D4 (TBC1 domain family member 4)
- GMDS (GDP-mannose 4,6-dehydratase)
- RABEPK (Rab9 effector protein with kelch motifs)
- TARBP1 (tRNA guanosine 2 -O-methyltransferase TARBP1)
- OR4A7P (olfactory receptor family 4 subfamily A member 7 pseudogene)
- UBE2G2 (ubiquitin conjugating enzyme E2 G2)
- ITPK1 (inositol-tetrakisphosphate 1-kinase)
- RFC1 (replication factor C subunit 1)
- DNAJC15 (DnaJ heat shock protein family (Hsp40) member C15)
- CNOT11 (CCR4-NOT transcription complex subunit 11)
- TOM1L1 (target of myb1 like 1 membrane trafficking protein)
- CDK12 (cyclin dependent kinase 12)
- NSL1 (NSL1 component of MIS12 kinetochore complex)
- BCAT1 (branched chain amino acid transaminase 1)
- QRICH1 (glutamine rich 1)
- MSL1 (MSL complex subunit 1)
- SHMT1 (serine hydroxymethyltransferase 1)
- CASP2 (caspase 2)
- UBE2S (ubiquitin conjugating enzyme E2 S)
- LCOR (ligand dependent nuclear receptor corepressor)
- KRT23 (keratin 23)
- ZNHIT2 (zinc finger HIT-type containing 2)
- SP1 (Sp1 transcription factor)
- ASB2 (ankyrin repeat and SOCS box containing 2)
- POSTN (periostin)
- NAGLU (N-acetyl-alpha-glucosaminidase)
- DPH2 (diphthamide biosynthesis 2)
- PGM5 (phosphoglucomutase 5)
- MED27 (mediator complex subunit 27)
- RYBP (RING1 and YY1 binding protein)
- VPS26B (VPS26 retromer complex component B)
- CMIP (c-Maf inducing protein)
- PHF8 (PHD finger protein 8)
- ST14 (ST14 transmembrane serine protease matriptase)
- FUBP1 (far upstream element binding protein 1)
- COA1 (cytochrome c oxidase assembly factor 1)
- GNE (glucosamine (UDP-N-acetyl)-2-epimerase/N-acetylmannosamine kinase)
- GTF2E2 (general transcription factor IIE subunit 2)
- CELF2 (CUGBP Elav-like family member 2)
- MAP3K7 (mitogen-activated protein kinase kinase kinase 7)
- ZCCHC9 (zinc finger CCHC-type containing 9)

Gene list: TE-8
cell line derived from Esophageal Squamous Cell Carcinoma Tumour (Cell Model Passports, SIDM00326)
Link: https://cellmodelpassports.sanger.ac.uk/passports/SIDM00326
